Organism: Mus musculus
Source: Enrichr library TargetScan microRNA 2017
Set type: predicted targets of a microRNA
Resource: http://www.targetscan.org/

Genes (1637):
Aak1, Aars2, Abca1, Abcd2, Abce1, Abhd17b, Abi2, Abra, Acadl, Acadsb, Acap2, Ace2, Acin1, Ackr3, Ackr5, Acot13, Acp1, Acp2, Acsm5, Acss3, Actr1b, Actr3, Acvr1c, Adam12, Adam22,
Adamdec1, Adamts1, Adamtsl3, Adarb2, Adcy9, Adgb, Adgrg1, Adora3, Adprhl1, Adra1a, Adra2a, Aebp2, Aff2, Aff4, Afg2a, Agfg1, Agl, Agpat5, Agrn, Agtpbp1, Ahr, Aif1l, Akap13, Akap7, Alcam,
Aldh1b1, Aldh1l2, Aldh7a1, Alg6, Alpk3, Als2, Alx4, Ambn, Amdhd1, Amer1, Ammecr1, Ampd3, Anapc4, Angpt1, Angpt2, Angptl1, Angptl7, Ank2, Ankrd12, Ankrd13c, Ankrd26, Ankrd33, Ankrd33b, Ankrd40, Ano3,
Ano5, Antxr2, Ap3m1, Apc, Apool, App, Aqp4, Aqr, Arfip2, Arhgap20, Arhgap24, Arhgap26, Arhgap5, Arhgef15, Arhgef38, Arid5b, Arl10, Arl3, Arl4c, Arl6, Armc10, Armcx3, ARPC4-TTLL3, Arpp19, Arrb1,
Arrdc4, Arsk, Arvcf, Arx, Asap3, Asb1, Asb15, Asb5, Asb7, Ascc3, Asf1a, Asph, Atad1, Atf7, Atg12, Atg14, Atg2b, Atg4a, Atg4b, Atg9b, Atl1, Atm, Atp10b, Atp10d, Atp11a,
Atp11c, Atp13a4, Atp1a3, Atp2b1, Atp2b2, Atp2b3, Atp2b4, Atp5pf, Atp6v1g1, Atp6v1g2, Atp7a, Atp8b4, Atpaf1, Atraid, Atrn, Atrnl1, Atxn1, Atxn3, Atxn7l3b, Azin1, B3galnt1, B3galt1, B3galt2, B3gnt5, B3gnt9,
Baalc, Bach2, Bag4, Bank1, Baz2b, Bbs12, Bcap29, Bche, Bckdhb, Bcl11a, Bcl11b, Bcl2l15, Bcl6, Bclaf1, Bclaf3, Bdh2, Bean1, Bgn, Bhlhb9, Bicd2, Birc5, Bloc1s4, Bmal1, Bmp2, Bmpr2,
Bnc2, Boll, Bpnt2, Brf2, Brwd3, C11ORF49, C11ORF57, C14ORF180, C14ORF28, C15ORF48, C16ORF52, C17ORF99, C19ORF54, C1galt1, C1ORF141, C1ORF21, C1ORF226, C1qtnf7, C22ORF24, C2cd4a, C2ORF68, C2ORF69, C2ORF71, C3ORF58, C5ORF24,
C5ORF30, C5ORF63, C5ORF64, C6ORF222, C6ORF89, C7, C8ORF86, C9ORF129, C9orf72, Ca12, Cables1, Cacna1c, Cacna1e, Cacnb4, Cacul1, Cadm1, Cadm2, Cadps2, Caln1, Camsap2, Canx, Cap2, Capn7, Caprin1, Capza1,
Caskin1, Casp8ap2, Cast, Cav2, Cbl, Cbx5, Ccdc141, Ccdc43, Ccdc69, Ccdc80, Ccdc85a, Ccn1, Ccnc, Ccnd2, Ccne1, Ccnl2, Ccnt2, Ccny, Ccser1, Cd164, Cd302, Cd44, Cd46, Cdc23, Cdc50b,
Cdc73, Cdh17, Cdk17, Cdk19, Cdkn2b, Cds1, Cds2, Cdv3, Ceacam1, Cebpa, Cebpg, Celf2, Cenpa, Cenpu, Cep112, Cep128, Cep78, Cerkl, Cers6, Cfap77, Cfap97, Chchd3, Chic1, Chl1, Chm,
Chrnb4, Chuk, Clasp2, Clcn6, Cldn12, Cldn2, Clic4, Clic5, Clint1, Cln5, Clock, Clspn, Clstn2, Cltc, Cluh, Clvs1, Cmklr2, Cmpk1, Cmtm4, Cnga3, Cnksr3, Cnot6, Cnot6l, Cnr1, Cnr2,
Cntd1, Cntln, Cntn2, Cntnap2, Cog6, Coil, Col12a1, Col1a1, Col25a1, Col4a2, Col4a3, Col4a4, Col4a5, Col6a5, Commd2, Cox5a, Cpm, Cpsf6, Creb1, Crebzf, Creg2, Crim1, Cripto, Crlf3, Csmd3,
Csnk1g1, Csrnp3, CTAGE1, Ctif, Ctnnb1, Ctnnd1, Ctsc, Cttnbp2nl, Ctxn3, Cul4b, Cul5, CXORF40A, Cxxc1, Cyp19a1, Ahrr, Cyp1b1, CYP2C18, Cyp2s1, Cyp39a1, Cyria, Cyth3, Dab2, Dab2ip, Dach1, Dag1,
Daglb, Dapk1, Dazap2, Dbf4, Dcaf10, Dcaf12, Dcaf12l1, DCAF16, Dcaf5, Dcaf7, Dclre1b, Dcn, Dcun1d1, Dcun1d2, Dcx, Ddx5, Dek, Dennd1b, Dgkb, Dhx15, Dhx33, Dhx40, Dido1, Dip2a, Dip2b,
Disc1, Dlk2, Dlx5, Dmd, Dmp1, Dmrtc1a, Dmrtc1b, Dmtf1, Dmxl2, Dnah8, Dnajb12, Dnajc13, Dok3, Dok6, Dpagt1, Dpp4, Dpy19l2, Dpyd, Dram1, Drc12, Dsc2, Dsel, Dsg1a, Dtx4, Dusp16,
Dynap, Dync2li1, Dynlt3, Dzip3, Eda2r, Edem1, Edem3, Ednra, Eeig2, Efcab14, Efcab7, Efr3a, Egfl6, Egfr, Egln1, Ehd2, Ehd3, Ehd4, Ehmt1, Eid1, Eif2s1, Eif4e3, Eif4g2, Eif5a2, Eln,
Emc1, Emcn, Eml1, Emp2, En2, Enah, Enoph1, Enpp4, Eogt, Hlf, Epb41l5, Epc2, Epha1, Epha3, Epha5, Ephx3, Epm2aip1, Erbb4, Erc2, Ereg, Eri2, Erlec1, Erlin2, Esd, Esr1,
Etfrf1, Etnk1, Etv6, Exo5, Exoc5, Ext1, Extl2, Eya4, EYS, F2r, F5, F8, Fa2h, Fam107b, Fam120a, Fam131b, FAM133A, Fam161b, Fam162b, Fam169a, Fam171b, Fam174a, Fam199x, Fam204a, Fam20a,
Fam76b, Fam91a1, Fastkd2, Faxc, Fbn2, Fbxl20, Fbxl3, Fbxo30, Fbxo48, Fcho2, Fchsd2, Ferry3, Ffar4, Fgd4, Fgd6, Fgf1, Fgf12, Fgf2, Fgf5, Fgf9, Fgfr1, Fhdc1, Fhip1a, Fhl1, Fli1,
Flrt2, Flrt3, Fmn1, Fmnl3, Fndc4, Fosl2, Foxf1, Foxj2, Foxk1, Foxn3, Foxp2, Fpgt, Frem1, Frk, Furin, Fut9, Fxr1, Fyb1, Rufy3, Fzd4, Fzd5, Gabpa, Gabra1, Gabrb2, Gal3st4,
Galk2, Galnt1, Galnt12, Galnt4, Gan, Gatc, Gclm, Gcsam, Gdap1, Gdap2, Gfod1, Ggps1, Ggt6, Gid4, Git1, Git2, Gja1, Gjc1, Gk, Gkn2, Gli3, Glipr1, Glipr1l2, Glul, Glyat,
Glyctk, Gnai3, Gnb1l, Gnl3l, Golm2, Golt1b, Gorab, Gosr2, Gphn, Gpm6b, Gpn3, Gpr17, Gpr171, Gpr26, Gpr45, Gpr82, Gramd1c, Gria2, Gria4, Grik3, Grn, Grpel2, Grsf1, Gsg1, Gsk3b,
Gtf3c3, Gtf3c4, Gtpbp10, Gucy1a1, Gxylt1, Hagh, Haus2, Haus6, Hbegf, Hbp1, Hc, Hccs, Hdac4, Hdac9, Heatr5a, Hif1a, Hint3, Hip1, Hipk2, HLA-DQA1, Hmgb3, Hmgcr, Hmgn2, Hnf4g, Hnmt,
Hnrnpa1, Hnrnpa2b1, Hnrnpd, Hoga1, Homer1, Hook1, Hoxc5, Hs2st1, Hs6st1, Hs6st3, Hsdl1, Hspa12a, Hspb2, Htr2a, Htr5a, Htt, Huwe1, Ica1l, Ice2, Ifngr1, Ift57, Igf1, Igf2bp2, Igf2bp3, Ikzf2,
Ikzf3, Il13ra1, Il17ra, Il1a, Il1rap, Il2rb, Il6ra, Immt, Impa1, Insl6, Insr, Ints2, Ints6, Ipmk, Ipo7, Ipo9, Iqck, Iqgap1, Iqgap2, Irf2bp2, Irs2, Isg15, Isl1, ISY1-RAB43, Itga10,
Itga6, Itgav, Itgb8, Itpr1, Itsn1, Ivns1abp, Iws1, Iyd, Jade2, Jag1, Jak1, Jakmip3, Jarid2, Jazf1, Jmy, Kansl2, Kat6a, Kbtbd3, Kbtbd8, Kcna1, Kcna4, Kcna6, Kcnc2, Kcnh8, Kcnj10,
Kcnj13, Kcnj16, Kcnk5, Kcnma1, Kcnq1, Kcnq3, Kcnq5, Kcnt2, Kcnv1, Kctd11, Kctd2, Kctd20, Kctd8, Kdm2a, Kdm5b, Kera, Khdc4, Khnyn, Khsrp, KIAA1147, Kif16b, Kif18a, Kif1a, Kif1b, Kif5b,
Kif9, Klf12, Klf16, Klf6, Klf9, Klhdc1, Klhl1, Klhl13, Klhl15, Klhl24, Klhl28, Klhl4, KLLN, Klrg1, Kmo, Knop1, Kpna3, Kpna4, Kras, Krit1, Krt72, KRTAP4-12, L2hgdh, Lactb2, Lama3,
Lamp1, Lamp2, Lamp3, Lancl1, Lancl2, Lancl3, Larp1b, Larp4b, Lbh, Lca5, Lcorl, Lep, Lgals8, Lgr4, Lhfpl1, Lhfpl3, Lifr, Limd1, Limd2, Lims1, Lin28b, Llph, Lman1, Lmo2, Lmo4,
Lmtk2, Lnpk, Lonrf2, Loxl2, Lpxn, Lrch1, Lrp12, Lrrc19, Lrrc34, Lrrc8a, Lrrc8b, Lrrfip1, Lrriq3, Lrrtm2, Lrrtm3, Lsamp, Ltn1, Luzp1, LY75-CD302, Lypla1, Lyrm7, Macc1, Maf, Mafk, Mageb3,
MAGEC1, Maged2, Maml3, Maoa, Map1b, Map2, Map2k1, Map2k4, Map3k2, Map3k7cl, Map4k5, Map6, Map9, Marchf1, Mars2, Marveld3, Mastl, Mat1a, Matn3, Mbd1, Mblac2, Mbnl3, Mbtps1, Mbtps2, Mcf2l,
Mcm2, Mcm9, Mdfic, Mdga2, Mecp2, Med12l, Med13, Med13l, Mef2a, Mef2c, Megf11, Meioc, Meis1, Meox2, Metap1, Mettl15, Mfap3, Mfap3l, Mfap5, Mff, Mfsd8, Mia3, Mib1, Mid2, Mims1,
Minar1, Mindy2, Minpp1, Mipol1, Mkln1, Mks1, Mkx, Mlx, Mmaa, Mme, Mmp16, Mmrn2, Mob1b, Mon2, Mphosph9, Mpp7, Mpzl1, Mroh6, Mrpl3, Mrpl33, Mrps10, Ms4a1, Ms4a14, Ms4a2, Msantd4,
Msl2, Mstn, Mta2, Mtap, Mtdh, Mtg1, Mtmr10, Mtmr7, Mtrr, Mturn, Muc13, Muc20, Mxra8, Mycbp2, Mylk3, Mylk4, Myo3a, Myom1, Myom3, Myoz2, Myt1l, Myzap, Naa50, Naaladl2, Nacc2,
Nadk2, Naip1, Nap1l3, Napepld, Nav2, Ncam1, Ncam2, Ncapd3, Ncoa1, Drg1, Nebl, Necab1, Nedd9, Negr1, Nek1, Nell2, Neo1, Neto2, Neurod1, Neurod6, Neurog1, Neurog2, Nfasc, Nfat5, Nfia,
Nfrkb, Nfyb, Nhs, Niban1, Nin, Nipa1, Nipsnap3a, Nkd1, Nkiras2, Nlgn2, Nlrc5, Nlrp3, Nmnat2, Nos1ap, Nox3, Nox4, Npc1l1, Npr3, Nptx1, Npy1r, Nr2c1, Nr2c2, Nr2e1, Nr3c1, Nr4a3,
Nras, Nrip1, Nrk, Nsmaf, Nsun6, NT5C1B-RDH14, Ntn1, Ntrk2, Nucks1, Nudt10, Nudt12, Nudt4, Numb, Nup153, Nup37, Nup43, Nus1, Nxt2, Oas2, Oit3, Ola1, Olfm3, Olr1, Onecut2, Opa1,
Opcml, Opn3, Oprk1, OR4C13, Or51e2, Or9q1, Orc3, Osbpl1a, Osbpl3, Osbpl6, Osbpl8, Osgin2, Otud6b, Otulin, Otx1, Oxgr1, Oxsr1, P4ha1, Pabir2, Pafah1b1, Pakap, Pals1, Papola, Papolg, Pag1, Pappa,
Parm1, Parp11, Parp8, Patl2, Pax3, Pax4, Pax6, Pax7, Pbrm1, Pcdh10, Pcdh11x, Pcdh17, Pcdh19, Pcdhac1, Pcdhb16, Pcdhb9, Pclo, Pcmtd1, Pcmtd2, Pcsk1, Pcsk2, Pde11a, Pde4a, Pde4d, Pde4dip,
Pde5a, Pde7a, Pdik1l, Pdlim3, Pds5a, Peak1, Peg10, Perp, Pex13, Pex19, Pgap1, Pgm1, Pgm2l1, Pgr, Pgrmc2, Phactr4, Phc1, Phc3, Phf20l1, Phip, Phlda1, Phlda3, Phlpp2, Phrf1, Phtf2,
Phyhipl, Phykpl, Pi4k2b, Piezo2, Pigm, Pik3cg, Pik3ip1, Pik3r1, Pik3r5, Pip4k2a, Pip4k2b, Pip5k1a, Pitpna, Pknox1, Plaa, Plagl2, Plcb1, Plcb2, Plcb4, Plce1, Plcxd3, Plek, Plekhg7-ps1, Plscr1, Plxnc1,
Pmpcb, Pms1, Pnma8a, Pnn, Pno1, POC1B-GALNT4, Pola1, Polr2m, Polr3g, Popdc1, Postn, Ppargc1a, Pphln1, Ppif, Ppl, Ppm1a, Ppm1b, Ppp1r14c, Ppp1r15b, Ppp1r16b, Ppp1r9a, Ppp2r2c, Ppp2r5e, Ppp3ca, Prdm1,
Prkacb, Prkar2b, Prkca, Prlr, Prnp, Proser2, Prpf39, Prr27, Prrg4, Prrx1, Prss23, Prss35, Prtg, Psd3, Psen1, Psmc3ip, Ptar1, Ptchd1, Pter, Ptgfr, Ptgr2, Ptpn9, Ptprd, Ptprj, Ptprt,
Pum2, Pura, Purg, Pycr3, Qki, Rab10, Rab11a, Rab12, Rab14, Rab1a, Rab22a, Rab27b, Rab33a, Rab33b, Rab39b, Rab43, Rab6a, Rab8a, Rab8b, Rabggtb, Rad17, Rad21, Rad23a, Rag1, Ralbp1,
Ralgapa2, Ralgps1, Ranbp6, Rap2b, Rapgef1, Rapgef5, Rapgef6, Rasal2, Rasd2, Rasgrp2, Rasgrp3, Rb1cc1, Rbak, Rbbp4, Rbfox1, Rbm12, Rbm14, Rbm27, Rbm33, Rbm39, Rbm4, Rbm47, Rbms1, Rbms2, Rdh10,
Rdh11, Rdh14, Reep3, REG1A, REG1B, Reg4, Rela, Rest, Rflnb, Rfwd3, Rfx6, Rgn, Rgs19, Rgs20, Rgs7, Rgs7bp, Ric1, Rictor, Rimkla, Rimklb, Rims3, Riox2, Ripk1, Ripor1, Rlim,
Rmp64, Rnase11, Rnase6, RNASE7, Rnf115, Rnf144b, Rnf146, Rnf150, Rnf38, Rnf7, Rnls, Robo2, Rock1, Rora, Rorb, Rpgr, Rpgrip1l, Rpl28, Rpp14, Rprd2, Rps6ka6, Rraga, Rragb, Rragd, Rras2,
Rrm2b, Rrs1, Rsad2, Rsbn1, Rsu1, Rtl8b, Rufy2, Ruvbl1, S100a16, Sall3, Samd12, Samd5, Sanbr, Sash1, Saxo2, Sc5d, Scaf11, Scai, Cd36, Scd1, Scn2b, Scn9a, Scnn1g, Scube3, Sec16b,
Sec24a, Sec62, Sec63, Secisbp2, Secisbp2l, Selenop, Sema3e, Sema5a, Septin2, Serinc3, Serinc5, Serp1, Serpina5, Serpinb5, Serping1, Sertm1, Setdb2, Sfmbt2, Sfrp1, Sfswap, Sfta3, Sfxn5, Sgcd, Sgms1, SGO2,
Sgpp1, Sgtb, Sh2d4a, Sh3bgrl, Sh3bgrl2, Sh3kbp1, Shisa2, Shisa4, Shisa6, Siah3, Sidt1, Sik1, Sik2, Slc12a6, Slc16a9, Slc17a6, Slc1a1, Slc1a2, Slc22a13, Slc24a2, Slc24a4, Gda, Slc25a30, Slc25a31, Slc25a34,
Slc25a36, Slc25a44, Slc26a7, Slc2a13, Slc34a2, Slc35a3, Slc35f4, Slc36a1, Slc38a2, Slc39a6, Slc4a4, Slc5a3, Slc5a7, Slc5a8, Slc5a9, Slc6a1, Slc6a15, Slc6a2, Slc7a13, Slc7a14, Slc9a6, Slitrk1, Slitrk4, Smad4, Smap1,
Smarcad1, Smc1a, Smcr8, Smtnl2, Snapc3, Snn, Sntb2, Snx1, Snx10, Snx13, Snx16, Snx19, Snx24, Snx30, Snx31, Socs2, Sorbs2, Sorcs1, Sort1, Sox11, Sox17, Sox6, Sp1, Sp100, Sp4,
Sp6, Spaca1, Spata6, SPATA8, Spef2, Sphkap, Spin1, Spin4, Spink7, Sptlc2, Srp72, Srpk1, Srsf10, Srsf12, Srsf2, Ss18l1, Ssc4d, Ssh2, Ssr1, SSX1, SSX2, SSX2B, SSX5, SSX7, St3gal6,
St6galnac3, St7l, St8sia1, St8sia3, St8sia4, Stam, Stard3nl, Stard7, Stat1, Stk24, Stom, Stoml3, Stpg1, Strbp, Strip2, Stt3a, Stx11, Stxbp5, Stxbp5l, Styx, Sub1, Supt7l, Susd5, Svil, Svip,
Syap1, Sycp3, Syncrip, Synj2bp, Synm, Syt2, Syt4, Syt6, Syt9, Tada3, Tafa4, Tanc2, Taok1, Tars3, Tbc1d1, Tbc1d14, Tbc1d2b, Tbc1d30, Tbc1d31, Tbc1d5, Tbc1d8, Tbl1x, Tbx22, Tc2n, Tcaf1,
Tcea1, Tceal8, Tcf21, Tcf24, Tcf4, Tead1, Tent4b, Tent5a, Tet2, Tet3, Tex15, Tfdp2, Tfec, Tgfbr2, Tgm4, Tgoln2, Thap1, Thap2, Thbs1, Themis, Thrb, Thsd7a, Tia1, Tial1, Timp2,
Timp3, Tjp2, Tlcd3a, Tlcd3b, Tlcd4, Tll1, Tll2, Tlr7, Tlx2, Tm2d2, Tm9sf3, Tmcc3, Tmed10, Tmed5, Tmed9, Tmem106b, Tmem127, Tmem132b, Tmem167, Tmem170b, Tmem182, Tmem184a, Tmem184c, Tmem185a, Tmem200a,
Tmem215, Tmem229a, Tmem232, Tmem237, Tmem245, Tmem26, Tmem33, Tmem47, Tmem63c, Tmem70, Tmem71, Tmem95, Tmem98, Tmod2, Tmprss11a, Tmprss6, Tmtc1, Tmtc3, Tmx3, Tnfsf15, Tnpo1, Tnrc6b, Tnrc6c, Tomm40l, Tomm7,
Top1, Tor1aip2, TP63, Tpk1, Tpr, Traf3, Traf6, Trdmt1, Treml2, Trim2, Trim23, Trim32, Trim33, Trim55, Triqk, Trmt1l, Trpc4, Trpc5, Trpm1, Trpm6, Trpm7, Trpm8, Trps1, Trpv1, Trub1,
Tsc1, Tsc22d1, Tspyl4, Tspyl5, Ttbk1, Ttc14, Ttc23, Ttc9, Ttll3, Tubal3, Tubb2b, Tusc3, Tyrp1, Uba3, Uba6, Ubac2, Ube2e3, Ube2j1, Ube2j2, Ube2r2, Ube2v2, Ubfd1, Ubl3, Ubn2, Ubr1,
Ubr3, Ubxn2b, Ubxn4, Ubxn7, Uchl5, Ucp3, Uevld, Ufd1, Uhmk1, Unc5c, Unc5d, Urb1, Usp13, Usp34, Usp37, Usp39, Usp49, Usp8, Vcpkmt, Vgll3, Vhl, Vipr2, Virma, Vps13c, Vps26b,
Vsig1, Vti1a, Vwde, Wac, Washc4, Wdfy2, Wdfy3, Wdr31, Wdr72, Wipf2, Wnt16, Wwox, Xk, Xkr6, Xpo4, Xpr1, Xrn1, Xrra1, Yap1, Ythdc1, Ythdc2, Ywhab, Zbtb1, Zbtb11, Zbtb24,
Zbtb35, Zbtb41, Zbtb46, Zbtb5, Zc3h12c, Zc3h6, Zc3h7b, Zc3hav1, Zc4h2, Zcchc24, Zcchc9, Zcwpw2, Zdbf2, Zdhhc17, Zdhhc2, Zdhhc20, Zdhhc21, Zdhhc5, Zdhhc8, Zfhx4, Zfp128, Zfp260, Zfp280d, Zfp322a, Zfp36l1,
Zfp451, Zfp462, Zfp512b, Zfp521, Zfp592, Zfp629, Zfp638, Zfp652, Zfp655, Zfp697, Zfp704, Zfp740, Zfp90, Zfp91, Zfyve26, Zg16, Zic1, Zic3, Zic5, Zkscan2, Zkscan8, Zmat2, Zmat4, Zmynd11, ZNF23,
ZNF25, ZNF275, ZNF3, ZNF449, ZNF469, ZNF605, ZNF831, Znrf2, Zpld1, Zranb2, Zxdc

Set: mmu-miR-5116
